Gene set: SP4
Organism: Homo sapiens
Source: Harmonizome dataset ENCODE Transcription Factor Targets (part 3 of 3)
Set type: transcription factor
Association: target gene-transcription factor associations by binding of transcription factor near transcription start site of gene
Measurement: transcription factor DNA-binding by ChIP-seq
Sp4 transcription factor.  (NCBI Entrez Gene Database, 6671)
Link: http://www.ncbi.nlm.nih.gov/gene/6671

Genes, continued:
RBBP4, RBBP5, RBBP6, RBBP7, RBBP8, RBCK1, RBFA, RBFOX2, RBIS, RBKS, RBL1, RBL2, RBM10, RBM12, RBM12B, RBM12B-AS1, RBM14, RBM14-RBM4, RBM15, RBM15B, RBM17, RBM18, RBM19, RBM22, RBM23,
RBM25, RBM26, RBM26-AS1, RBM27, RBM28, RBM33, RBM34, RBM39, RBM4, RBM42, RBM45, RBM47, RBM48, RBM4B, RBM6, RBM7, RBM8A, RBMX, RBMXL1, RBPJ, RBPMS, RBPMS2, RBSN, RBX1, RC3H2,
RCAN1, RCBTB1, RCBTB2, RCC1, RCC1L, RCCD1, RCE1, RCHY1, RCL1, RCN2, RCN3, RCOR1, RCOR2, RCOR3, RDH10, RDH11, RDH14, RECK, RECQL, RECQL4, RECQL5, REEP2, REEP3, REEP4, REEP6,
REL, RELA, RELB, RELCH, RELL1, RELL2, RELT, REPIN1, REPS1, RER1, RESF1, RESP18, REST, RETREG2, RETREG3, RETSAT, REV1, REV3L, REX1BD, REXO1, REXO4, RFC1, RFC2, RFC4, RFC5,
RFESD, RFFL, RFK, RFT1, RFWD3, RFX1, RFX2, RFX3, RFX5, RFXANK, RGL1, RGL2, RGMA, RGP1, RGS16, RGS2, RGS5, RGS9, RGS9BP, RHBDD1, RHBDD2, RHBDD3, RHBDF1, RHBDF2, RHBDL1,
RHBG, RHCG, RHEB, RHEBL1, RHOA, RHOB, RHOC, RHOF, RHOG, RHOT2, RHOV, RHPN1, RHPN1-AS1, RIBC2, RIC8A, RIC8B, RIDA, RIF1, RILP, RIMOC1, RIMS3, RIN1, RIOK1, RIOK2, RIOK3,
RIOX1, RIPK2, RIPK4, RIPOR3, RIT1, RITA1, RLF, RMC1, RMDN3, RMI1, RMND1, RMND5B, RMP64, RMRP, RNASEH1, RNASEH2A, RNASEH2C, RNASEK, RNASEK-C17orf49, RNASET2, RND1, RND2, RNF103, RNF11, RNF114,
RNF115, RNF121, RNF123, RNF125, RNF126, RNF13, RNF130, RNF135, RNF138, RNF138P1, RNF139, RNF141, RNF144B, RNF146, RNF149, RNF166, RNF167, RNF169, RNF185, RNF187, RNF19A, RNF19B, RNF20, RNF207, RNF212,
RNF213, RNF214, RNF216, RNF216P1, RNF224, RNF25, RNF26, RNF31, RNF32, RNF32-DT, RNF34, RNF38, RNF39, RNF4, RNF40, RNF41, RNF44, RNF5P1, RNF7, RNF8, RNFT2, RNGTT, RNH1, RNPC3, RNPEP,
RNPS1, RNU11, RNU12, RNU4ATAC, RNU6ATAC, RO60, ROGDI, ROM1, ROPN1L, ROR1, RORB, RPA2, RPAIN, RPAP1, RPAP2, RPAP3, RPE, RPF1, RPF2, RPGR, RPIA, RPL10, RPL10A, RPL11, RPL12,
RPL13, RPL13A, RPL13AP5, RPL14, RPL15, RPL17, RPL17-C18orf32, RPL18, RPL18A, RPL19, RPL21, RPL21P28, RPL22, RPL22L1, RPL23, RPL23A, RPL23AP7, RPL24, RPL26, RPL26L1, RPL27, RPL27A, RPL28, RPL29, RPL3,
RPL30, RPL31, RPL32, RPL32P3, RPL34, RPL35, RPL35A, RPL36, RPL36A, RPL36A-HNRNPH2, RPL37, RPL37A, RPL38, RPL39, RPL39L, RPL4, RPL41, RPL5, RPL6, RPL7, RPL7A, RPL7L1, RPL8, RPL9, RPLP0,
RPLP1, RPLP2, RPN1, RPN2, RPP14, RPP25, RPP25L, RPP30, RPP38, RPP38-DT, RPP40, RPPH1, RPRD1B, RPRD2, RPRM, RPS10, RPS10-NUDT3, RPS11, RPS12, RPS13, RPS14, RPS15, RPS15A, RPS16, RPS19,
RPS19BP1, RPS2, RPS20, RPS21, RPS23, RPS24, RPS25, RPS26, RPS27, RPS27A, RPS28, RPS29, RPS3, RPS3A, RPS4X, RPS5, RPS6, RPS6KA1, RPS6KA5, RPS6KB1, RPS6KB2, RPS6KC1, RPS7, RPS8, RPS9,
RPSA, RPUSD1, RPUSD2, RPUSD3, RPUSD4, RRAGA, RRAGB, RRAGC, RRAGD, RRAS, RRBP1, RRM1, RRM2, RRM2B, RRN3, RRN3P3, RRP1, RRP12, RRP15, RRP36, RRP8, RRP9, RRS1, RSAD1, RSBN1,
RSBN1L, RSF1, RSL1D1, RSPH1, RSPH3, RSPH4A, RSPH6A, RSPH9, RSPO2, RSPO4, RSPRY1, RSRC1, RSRC2, RSRP1, RSU1, RTBDN, RTCA, RTEL1, RTEL1-TNFRSF6B, RTF1, RTKN, RTKN2, RTL10, RTN2, RTN3,
RTN4, RTN4RL2, RTRAF, RTTN, RUFY1, RUFY2, RUNDC1, RUNDC3A, RUNDC3B, RUSC1, RUSC1-AS1, RUSC2, RUVBL1, RUVBL2, RWDD1, RWDD2A, RWDD3, RWDD4, RXYLT1, RYK, RYR1, S100A1, S100A13, S100PBP, SAA3P,
SAAL1, SAC3D1, SACK1D, SACK1E, SACM1L, SAE1, SAFB, SAFB2, SAMD10, SAMD14, SAMD4B, SAMD8, SAMHD1, SAMTOR, SAP130, SAP18, SAP30, SAP30BP, SAP30L, SAPCD2, SAR1A, SAR1B, SARAF, SARDH, SARNP,
SARS1, SARS2, SART1, SART3, SASH1, SASS6, SAT2, SATB2, SAV1, SAXO6, SAYSD1, SBDS, SBDSP1, SBF1, SBK2, SBNO2, SC5D, SCAF1, SCAF11, SCAF8, SCAI, SCAMP1, SCAMP2, SCAMP3, SCAMP4,
SCAMP5, SCAND1, SCAND2P, SCAND3, SCAP, SCARB1, SCARF2, SCARNA13, SCARNA16, SCARNA17, SCARNA2, SCFD1, SCG3, SCLT1, SCLY, SCML1, SCN5A, SCN8A, SCNM1, SCNN1A, SCNN1G, SCO1, SCO2, SCRIB, SCRN1,
SCRN2, SCYL1, SCYL2, SCYL3, SDAD1, SDC2, SDC4, SDCBP, SDCCAG8, SDE2, SDF2, SDF2L1, SDF4, SDHA, SDHAF3, SDHAF4, SDHAP1, SDHAP3, SDHB, SDHC, SDR39U1, SEC11A, SEC11C, SEC13, SEC14L1,
SEC14L5, SEC16A, SEC22A, SEC22B, SEC22C, SEC23A, SEC23B, SEC24A, SEC24B, SEC24B-AS1, SEC24C, SEC24D, SEC31A, SEC61A1, SEC61A2, SEC61B, SEC62, SEC63, SECISBP2, SECISBP2L, SEH1L, SEL1L, SEL1L3, SELENOF, SELENOH,
SELENOI, SELENOM, SELENOT, SELENOV, SELENOW, SEMA3C, SEMA3F, SEMA4B, SEMA5A, SEMA6A, SEMA6C, SENP1, SENP2, SENP5, SENP6, SENP7, SEPHS1, SEPSECS, SEPTIN10, SEPTIN11, SEPTIN2, SEPTIN7, SEPTIN7P2, SEPTIN9, SERAC1,
SERBP1, SERF2, SERF2-C15ORF63, SERHL, SERINC3, SERINC5, SERP1, SERPINB1, SERPING1, SERPINH1, SERPINI1, SERTAD1, SERTAD2, SERTAD3, SESN1, SESN2, SESN3, SET, SETD1A, SETD1B, SETD2, SETD3, SETD4, SETD5, SETD6,
SETD9, SETDB1, SETDB2, SETMAR, SETX, SEZ6, SEZ6L2, SF1, SF3A1, SF3A2, SF3A3, SF3B1, SF3B2, SF3B3, SF3B4, SF3B5, SF3B6, SFI1, SFMBT1, SFMBT2, SFN, SFPQ, SFR1, SFRP2, SFSWAP,
SFT2D1, SFT2D3, SFXN2, SFXN3, SFXN5, SGCE, SGF29, SGMS1, SGO1, SGO2, SGSH, SGSM1, SGSM2, SGSM3, SGTA, SH2B1, SH2B3, SH2D3A, SH2D5, SH3BGRL2, SH3BP5L, SH3GL1, SH3GLB1, SH3GLB2, SH3YL1,
SHARPIN, SHB, SHBG, SHC1, SHF, SHFL, SHISA2, SHISA5, SHKBP1, SHLD2, SHMT1, SHMT2, SHOC2, SHPK, SHPRH, SHQ1, SIDT2, SIGMAR1, SIK1, SIK2, SIK3, SIKE1, SIL1, SIM1, SIN3A,
SIN3B, SINHCAF, SIPA1, SIPA1L3, SIRAL1, SIRAL2, SIRT1, SIRT2, SIRT3, SIRT5, SIRT6, SIVA1, SIX2, SIX4, SIX5, SIX6, SKA1, SKA2, SKAP2, SKI, SKIC3, SKIC8, SKIDA1, SKP1, SKP2,
SLAIN1, SLAIN2, SLBP, SLC11A2, SLC12A2, SLC12A4, SLC12A5, SLC12A9, SLC13A3, SLC15A4, SLC16A10, SLC16A11, SLC16A13, SLC16A5, SLC16A9, SLC17A5, SLC17A7, SLC19A2, SLC1A5, SLC20A1, SLC22A11, SLC22A20P, SLC22A31, SLC22A4, SLC25A1,
SLC25A11, SLC25A13, SLC25A14, SLC25A16, SLC25A18, SLC25A19, SLC25A20, SLC25A22, SLC25A23, SLC25A25, SLC25A28, SLC25A3, SLC25A32, SLC25A33, SLC25A35, SLC25A36, SLC25A37, SLC25A38, SLC25A39, SLC25A4, SLC25A40, SLC25A42, SLC25A44, SLC25A46, SLC25A48,
SLC25A5, SLC25A5-AS1, SLC25A51, SLC25A6, SLC26A11, SLC26A2, SLC26A6, SLC27A1, SLC27A3, SLC27A4, SLC27A5, SLC29A1, SLC29A2, SLC2A1, SLC2A11, SLC2A12, SLC2A13, SLC2A3, SLC2A4, SLC2A6, SLC2A8, SLC30A1, SLC30A5, SLC30A6, SLC30A7,
SLC30A9, SLC31A1, SLC32A1, SLC33A1, SLC33A2, SLC35A2, SLC35A3, SLC35A4, SLC35A5, SLC35B1, SLC35B2, SLC35B4, SLC35C1, SLC35E1, SLC35E2A, SLC35E3, SLC35E4, SLC35F1, SLC35F5, SLC35F6, SLC35G1, SLC35H1, SLC36A1, SLC36A4, SLC37A2,
SLC37A3, SLC37A4, SLC38A1, SLC38A12, SLC38A2, SLC38A3, SLC38A6, SLC38A7, SLC38A9, SLC39A1, SLC39A10, SLC39A11, SLC39A13, SLC39A3, SLC39A6, SLC39A8, SLC39A9, SLC3A2, SLC41A1, SLC43A1, SLC43A2, SLC44A1, SLC49A3, SLC49A4, SLC4A1AP,
SLC4A2, SLC4A8, SLC50A1, SLC52A2, SLC5A3, SLC5A5, SLC5A6, SLC60A2, SLC61A1, SLC66A1, SLC66A1LP, SLC66A3, SLC67A1-AS, SLC67A2, SLC6A15, SLC6A5, SLC6A6, SLC6A9, SLC71A1, SLC75A1, SLC7A11, SLC7A3, SLC7A5, SLC7A5P2, SLC7A6,
SLC7A6OS, SLC8A2, SLC8B1, SLC9A1, SLC9A5, SLC9A8, SLC9B1, SLC9D1, SLCO4C1, SLF1, SLF2, SLIRP-OT1, SLIT2, SLITRK5, SLMAP, SLTM, SLX4, SLX4IP, SLX9, SMAD1, SMAD2, SMAD4, SMAD5, SMAD7, SMAGP,
SMAP1, SMAP2, SMARCA2, SMARCA4, SMARCA5, SMARCAD1, SMARCAL1, SMARCB1, SMARCC1, SMARCC2, SMARCD1, SMARCD2, SMARCE1, SMC1B, SMC2, SMC3, SMC4, SMC5, SMC6, SMCO4, SMCR5, SMCR8, SMDT1, SMG1, SMG5,
SMG6, SMG7, SMG7-AS1, SMG8, SMG9, SMIM10L2A, SMIM10L2B, SMIM11, SMIM14, SMIM15, SMIM20, SMIM24, SMIM29, SMIM3, SMIM7, SMIM8, SMNDC1, SMO, SMPD1, SMPD2, SMPD3, SMPD4, SMPDL3A, SMPDL3B, SMTN,
SMU1, SMURF1, SMYD5, SNAI1, SNAP29, SNAP47, SNAPC2, SNAPC3, SNAPC4, SNAPC5, SNAR-G2, SNCA, SNCB, SND1, SNED1, SNF8, SNHG1, SNHG10, SNHG11, SNHG12, SNHG15, SNHG20, SNHG29, SNHG3, SNHG32,
SNHG4, SNHG5, SNHG6, SNHG7, SNHG8, SNHG9, SNN, SNORA10, SNORA13, SNORA14B, SNORA16A, SNORA17A, SNORA17B, SNORA21, SNORA24, SNORA25, SNORA26, SNORA27, SNORA31, SNORA32, SNORA33, SNORA3A, SNORA4, SNORA44, SNORA48,
SNORA50C, SNORA52, SNORA57, SNORA6, SNORA61, SNORA63, SNORA64, SNORA65, SNORA67, SNORA70, SNORA71D, SNORA71E, SNORA75, SNORA78, SNORA7A, SNORA84, SNORA9, SNORD100, SNORD101, SNORD104, SNORD105, SNORD110, SNORD12, SNORD12B, SNORD12C,
SNORD139, SNORD15A, SNORD18A, SNORD1C, SNORD2, SNORD22, SNORD24, SNORD25, SNORD26, SNORD27, SNORD28, SNORD29, SNORD30, SNORD31, SNORD32A, SNORD34, SNORD35A, SNORD35B, SNORD36A, SNORD36B, SNORD36C, SNORD37, SNORD42B, SNORD43, SNORD45A,
SNORD45C, SNORD46, SNORD47, SNORD48, SNORD49A, SNORD49B, SNORD4B, SNORD50A, SNORD50B, SNORD54, SNORD55, SNORD56, SNORD57, SNORD58A, SNORD58B, SNORD58C, SNORD59A, SNORD60, SNORD61, SNORD65, SNORD68, SNORD73A, SNORD74, SNORD75, SNORD76,
SNORD77, SNORD79, SNORD80, SNORD81, SNORD83A, SNORD83B, SNORD87, SNORD95, SNRNP200, SNRNP25, SNRNP27, SNRNP35, SNRNP40, SNRNP48, SNRNP70, SNRPA, SNRPA1, SNRPB, SNRPB2, SNRPC, SNRPD2, SNRPD3, SNRPE, SNRPF, SNRPG,
SNRPN, SNTA1, SNTB2, SNU13, SNUPN, SNURF, SNW1, SNX1, SNX11, SNX13, SNX15, SNX17, SNX18, SNX19, SNX2, SNX21, SNX22, SNX25, SNX27, SNX29, SNX3, SNX30, SNX32, SNX33, SNX5,
SNX8, SOAT1, SOBP, SOCS1, SOCS2, SOCS3, SOCS4, SOCS5, SOD1, SOD2, SOD3, SON, SORBS1, SORCS3, SORD, SORT1, SOS1, SOST, SOWAHC, SOX10, SOX11, SOX12, SOX13, SOX15, SOX2,
SOX30, SOX4, SP1, SP2, SP3, SP4, SP5, SPA17, SPACA5, SPACA9, SPACDR, SPAG16, SPAG17, SPAG4, SPAG5, SPAG5-AS1, SPAG7, SPAG8, SPAG9, SPART-AS1, SPAST, SPATA13, SPATA17, SPATA2, SPATA24,
SPATA2L, SPATA32, SPATA4, SPATA6, SPATA7, SPATC1L, SPATS2, SPC24, SPCS1, SPCS2, SPCS3, SPDL1, SPECC1L, SPEF1, SPEF2, SPEG, SPEN, SPEN-AS1, SPG11, SPG21, SPG7, SPHK1, SPHK2, SPIN1, SPINT2,
SPMIP4, SPNS1, SPOCD1, SPOP, SPOUT1, SPPL2B, SPPL3, SPR, SPRED1, SPRED3, SPRING1, SPRTN, SPRY1, SPRY2, SPRY4, SPRYD3, SPRYD4, SPRYD7, SPSB2, SPSB3, SPSB4, SPTAN1, SPTBN1, SPTBN4, SPTLC1,
SPTLC2, SPTSSB, SPTY2D1, SQLE, SRA1, SRBD1, SRC, SRCAP, SRD5A1, SREBF1, SREBF2, SREK1, SREK1IP1, SRF, SRFBP1, SRGAP1, SRP14, SRP19, SRP54, SRP9, SRPK1, SRPRA, SRR, SRRD, SRRM1,
SRRM2, SRRM3, SRRM4, SRRT, SRSF1, SRSF10, SRSF11, SRSF2, SRSF3, SRSF4, SRSF5, SRSF6, SRSF7, SRSF9, SS18, SSB, SSBP1, SSBP2, SSBP3, SSC5D, SSH3, SSNA1, SSR1, SSR3, SSR4,
SSTR1, SSTR2, SSU72, ST13, ST20, ST20-AS1, ST20-MTHFS, ST3GAL1, ST3GAL2, ST3GAL3, ST3GAL5, ST6GAL1, ST6GALNAC3, ST6GALNAC4, ST7L, ST8SIA3, STAG1, STAG3, STAG3L4, STAM, STAM2, STAMBP, STAMBPL1, STARD10, STARD3,
STARD3NL, STARD4, STARD5, STARD7, STARD9, STAT1, STAT2, STAT3, STAT6, STAU1, STAU2, STBD1, STC2, STEAP1, STEAP1B, STEAP2, STIL, STIM1, STIM2, STIP1, STK10, STK11, STK11IP, STK16, STK17A,
STK17B, STK24, STK25, STK3, STK32C, STK33, STK35, STK36, STK38, STK38L, STK39, STK4, STK40, STKLD1, STMN1, STMN3, STMP1, STN1, STOM, STOML1, STOML2, STPG1, STPG2, STRA13, STRADA,
STRADB, STRAP, STRBP, STRIP1, STRIP2, STRN3, STT3A, STT3B, STUB1, STX10, STX16, STX16-NPEPL1, STX17, STX18, STX4, STX5, STX6, STX7, STX8, STXBP2, STXBP3, STXBP4, STXBP5L, STYX, STYXL1,
SUB1, SUCLA2, SUCLG1, SUCLG2, SUCO, SUDS3, SUFU, SUGCT, SUGP1, SUGP2, SUGT1, SUMF1, SUMF2, SUMO1, SUMO3, SUN1, SUN2, SUOX, SUPT16H, SUPT20H, SUPT3H, SUPT4H1, SUPT5H, SUPT6H, SUPT7L,
SUPV3L1, SURF4, SURF6, SUSD3, SUV39H2, SUZ12P1, SVBP, SVIL, SVIP, SVOP, SWAP70, SWI5, SWSAP1, SWT1, SYAP1, SYCE2, SYCE3, SYCP2L, SYDE2, SYF2, SYMPK, SYN2, SYNCRIP, SYNGAP1, SYNGR2,
SYNGR4, SYNJ1, SYNJ2BP, SYNJ2BP-COX16, SYNM, SYNRG, SYP, SYPL1, SYS1, SYS1-DBNDD2, SYT11, SYT15, SYT17, SYT2, SYT4, SYT5, SYT7, SYT8, SYVN1, SZRD1, SZT2, TAB1, TACC3, TACO1, TADA1,
TADA2A, TADA3, TAF10, TAF11, TAF12, TAF15, TAF1B, TAF1D, TAF3, TAF4, TAF5, TAF6, TAF6L, TAF7, TAF8, TAF9, TAGLN, TAGLN2, TALDO1, TANGO2, TANGO6, TAOK1, TAOK2, TAOK3, TARBP1,
TARBP2, TARDBP, TARS1, TARS2, TARS3, TAS1R1, TASOR, TASOR2, TASP1, TATDN1, TATDN2, TATDN3, TAX1BP1, TAX1BP3, TBC1D10A, TBC1D10B, TBC1D10C, TBC1D13, TBC1D14, TBC1D16, TBC1D17, TBC1D19, TBC1D2, TBC1D20, TBC1D22A,
TBC1D22B, TBC1D23, TBC1D25, TBC1D30, TBC1D31, TBC1D4, TBC1D5, TBC1D7, TBC1D9B, TBCA, TBCB, TBCC, TBCCD1, TBCD, TBCE, TBCEL, TBCK, TBK1, TBL1X, TBL2, TBL3, TBP, TBPL1, TBX18, TBX3,
TBX6, TCAF1, TCAIM, TCEA1, TCEANC2, TCERG1, TCF12, TCF24, TCF25, TCF3, TCF7, TCF7L1, TCF7L2, TCFL5, TCHP, TCIRG1, TCN2, TCOF1, TCP1, TCP11L1, TCTA, TCTN2, TCTN3, TDG, TDP1,
TDP2, TDRD3, TDRD5, TDRD7, TDRP, TEAD1, TEAD2, TEAD4, TECPR1, TECR, TEDC1, TEDC2, TEFM, TELO2, TEN1, TEN1-CDK3, TENT4A, TENT4B, TENT5B, TENT5C, TEPSIN, TERC, TERF1, TERF2IP, TESK1,
TESK2, TESMIN, TET1, TEX10, TEX2, TEX22, TEX261, TEX264, TEX30, TFAM, TFAP4, TFCP2, TFDP2, TFE3, TFEB, TFG, TFIP11, TFPT, TFRC, TGDS, TGFA, TGFB1, TGFB1I1, TGFB2, TGFB3,
TGFBR1, TGIF2, TGIF2-RAB5IF, TGOLN2, TGS1, THADA, THAP1, THAP11, THAP12, THAP2, THAP3, THAP4, THAP5, THAP6, THAP7, THAP7-AS1, THAP8, THAP9, THBS1, THBS3, THEM4, THG1L, THNSL1, THOC1, THOC3,
THOC5, THOC6, THOP1, THRAP3, THSD1P1, THUMPD1, THUMPD2, THUMPD3, THY1, THYN1, TIA1, TIAL1, TIAM1, TICRR, TIGAR, TIGD1, TIGD3, TIGD4, TIGD5, TIGD6, TIGD7, TIMCC, TIMELESS, TIMM10, TIMM10B,
TIMM13, TIMM17A, TIMM17B, TIMM22, TIMM29, TIMM44, TIMM50, TIMM9, TIMMDC1, TINF2, TIPARP, TIPARP-AS1, TIPE1, TIPE2, TIPIN, TIPRL, TJAP1, TJP2, TK1, TK2, TKFC, TLCD1, TLCD4-RWDD3, TLCD5, TLE1,
TLE3, TLE4, TLE6, TLL2, TLN1, TLR5, TLX2, TM2D1, TM2D2, TM2D3, TM7SF2, TM7SF3, TM9SF1, TM9SF2, TM9SF4, TMA16, TMA7, TMBIM6, TMC4, TMC7, TMCO6, TMED1, TMED2, TMED3, TMED4,
TMED5, TMED7, TMED7-TICAM2, TMED9, TMEM101, TMEM102, TMEM106A, TMEM106B, TMEM106C, TMEM107, TMEM109, TMEM115, TMEM116, TMEM120A, TMEM120B, TMEM121B, TMEM125, TMEM126A, TMEM126B, TMEM127, TMEM128, TMEM129, TMEM131, TMEM134, TMEM135,
TMEM138, TMEM141, TMEM143, TMEM14A, TMEM14B, TMEM14C, TMEM158, TMEM160, TMEM167A, TMEM167B, TMEM168, TMEM17, TMEM170A, TMEM175, TMEM177, TMEM179, TMEM179B, TMEM18, TMEM181, TMEM183A, TMEM183BP, TMEM184C, TMEM185B, TMEM186, TMEM187,
TMEM192, TMEM198, TMEM198B, TMEM200B, TMEM201, TMEM203, TMEM205, TMEM208, TMEM209, TMEM214, TMEM217, TMEM219, TMEM221, TMEM222, TMEM223, TMEM230, TMEM238, TMEM242, TMEM245, TMEM25, TMEM250, TMEM255B, TMEM256, TMEM256-PLSCR3, TMEM258,
TMEM259, TMEM260, TMEM263, TMEM267, TMEM277P, TMEM38A, TMEM39A, TMEM39B, TMEM41A, TMEM41B, TMEM42, TMEM43, TMEM44, TMEM45A, TMEM50A, TMEM52, TMEM53, TMEM59, TMEM60, TMEM63B, TMEM63C, TMEM68, TMEM69, TMEM79, TMEM80,
TMEM87A, TMEM87B, TMEM8B, TMEM9, TMEM91, TMEM94, TMEM95, TMEM9B, TMPO, TMPPE, TMSB4X, TMT1B, TMTC2, TMTC3, TMUB2, TMX1, TMX2, TMX2-CTNND1, TMX3, TNC, TNFAIP1, TNFAIP3, TNFAIP8, TNFAIP8L2-SCNM1, TNFRSF10A,
TNFRSF10A-DT, TNFRSF10B, TNFRSF10D, TNFRSF12A, TNFRSF21, TNFRSF25, TNFSF13, TNFSF9, TNIK, TNK2, TNKS, TNNC1, TNNI3, TNNT2, TNPO1, TNPO2, TNPO3, TNRC18, TNRC6B, TOB1, TOB2, TOE1, TOLLIP, TOM1, TOM1L2,
TOMM20, TOMM20L, TOMM22, TOMM34, TOMM40, TOMM40L, TOMM5, TOMM6, TOMM7, TOMM70, TONSL, TOP1, TOP2A, TOP2B, TOP3A, TOP3B, TOPBP1, TOPORS, TOR1A, TOR1AIP1, TOR1AIP2, TOR1B, TOR2A, TOR3A, TOR4A,
TOX, TOX4, TP53, TP53BP1, TP53BP2, TP53I3, TP53INP2, TP53RK, TP53TG1, TPBG, TPCN1, TPCN2, TPD52, TPD52L2, TPGS1, TPGS2, TPH2, TPI1, TPI1P2, TPK1, TPM1, TPM2, TPMT, TPP1, TPP2,
TPR, TPRA1, TPRG1L, TPRKB, TPRN, TPST2, TPT1, TPX2, TRA2A, TRA2B, TRABD2A, TRADD, TRAF2, TRAF3IP2-AS1, TRAF4, TRAF6, TRAF7, TRAFD1, TRAIP, TRAK2, TRAM1, TRAP1, TRAPPC1, TRAPPC11, TRAPPC12,
TRAPPC13, TRAPPC14, TRAPPC2L, TRAPPC3, TRAPPC4, TRAPPC5, TRAPPC6A, TRAPPC6B, TRAPPC8, TRAPPC9, TRDMT1, TREX1, TRIAP1, TRIB1, TRIL, TRIM23, TRIM24, TRIM28, TRIM3, TRIM32, TRIM33, TRIM35, TRIM37, TRIM41, TRIM45,
TRIM46, TRIM47, TRIM52, TRIM59, TRIM62, TRIM65, TRIM7, TRIM71, TRIM8, TRIM9, TRIO, TRIOBP, TRIP10, TRIP11, TRIP12, TRIP4, TRIP6, TRIQK, TRIR, TRIT1, TRMO, TRMT1, TRMT10A, TRMT10C, TRMT11,
TRMT112, TRMT13, TRMT1L, TRMT2A, TRMT44, TRMT5, TRMT6, TRMT61B, TRMU, TRNAU1AP, TRNP1, TRNT1, TROAP, TRPC1, TRPC4AP, TRPC6, TRPM4, TRPM7, TRPT1, TRRAP, TRUB1, TRUB2, TSACC, TSC1, TSC2,
TSC22D1, TSC22D2, TSC22D4, TSEN15, TSEN2, TSEN34, TSEN54, TSFM, TSG101, TSGA10, TSGA10IP, TSKU, TSLIG1, TSLIG2, TSLIG3A, TSLIG3B, TSLIG3C, TSLP, TSN, TSNARE1, TSNAX, TSNAX-DISC1, TSNAXIP1, TSPAN12, TSPAN15,
TSPAN17, TSPAN31, TSPAN4, TSPEAR-AS2, TSPYL1, TSPYL4, TSR1, TSR3, TSSC4, TSTD1, TSTD2, TTBK2, TTC12, TTC13, TTC16, TTC19, TTC21B, TTC23, TTC23L, TTC27, TTC28-AS1, TTC3, TTC31, TTC32, TTC33,
TTC39B, TTC4, TTC41P, TTC8, TTC9B, TTC9C, TTF2, TTI1, TTI2, TTK, TTLL1, TTLL11, TTLL12, TTLL13, TTLL4, TTLL5, TTPAL, TTYH2, TTYH3, TUBA1A, TUBA1B, TUBA1C, TUBA4A, TUBA4B, TUBB2A,
TUBB2B, TUBB4B, TUBD1, TUBG1, TUBG2, TUBGCP2, TUBGCP3, TUBGCP4, TUBGCP6, TUFM, TUFT1, TUG1, TULP2, TULP3, TUSC2, TUT1, TUT4, TUT7, TVP23B, TVP23C, TVP23C-CDRT4, TWSG1, TXLNA, TXN2, TXNDC11,
TXNDC12, TXNDC15, TXNDC16, TXNDC17, TXNDC9, TXNIP, TXNL1, TXNL4B, TXNRD1, TYK2, TYMS, TYMSOS, TYRO3, TYSND1, TYW1, TYW1B, TYW2, TYW5, U2AF1, U2AF1L4, U2AF2, U2SURP, UACA, UAP1, UBA52,
UBA6, UBAC1, UBAC2, UBAC2-AS1, UBALD1, UBALD2, UBAP1, UBAP2, UBAP2L, UBASH3B, UBB, UBC, UBE2A, UBE2B, UBE2C, UBE2D2, UBE2D3, UBE2D4, UBE2F, UBE2F-SCLY, UBE2G1, UBE2H, UBE2I, UBE2J1, UBE2J2,
UBE2K, UBE2L3, UBE2L6, UBE2M, UBE2N, UBE2O, UBE2Q1, UBE2Q2, UBE2R2, UBE2S, UBE2T, UBE2V2, UBE2W, UBE2Z, UBE3A, UBE3B, UBE3D, UBE4A, UBE4B, UBFD1, UBIAD1, UBL7, UBN1, UBN2, UBOX5,
UBP1, UBQLN4, UBR1, UBR2, UBR3, UBR4, UBR5, UBR7, UBTD1, UBXN1, UBXN2A, UBXN4, UBXN7, UBXN8, UCHL1, UCHL3, UCHL5, UCK1, UCK2, UCN, UCP1, UEVLD, UFD1, UFL1, UFM1,
UFSP1, UFSP2, UGCG, UGDH, UGGT1, UGP2, UGT3A2, UGT8, UHMK1, UHRF1, UHRF2, UIMC1, ULBP1, ULBP2, ULK1, ULK3, ULK4, UMPS, UNC119, UNC13B, UNC50, UNC5B, UNC5CL, UNC5D, UNG,
UNK, UNKL, UPF2, UPF3A, UPF3B, UPP1, UQCC1, UQCC2, UQCC3, UQCC5, UQCC6, UQCR10, UQCR11, UQCRB, UQCRC1, UQCRC2, UQCRH, UQCRQ, URB1, URB1-DT, URGCP, UROD, UROS, USB1, USE1,
USF1, USF2, USF3, USO1, USP1, USP11, USP15, USP2, USP20, USP21, USP22, USP24, USP28, USP3, USP30, USP31, USP32, USP33, USP34, USP35, USP36, USP37, USP38, USP39, USP4,
USP40, USP42, USP44, USP45, USP46, USP48, USP49, USP5, USP53, USP8, USP9X, USPL1, UST, UTP11, UTP14A, UTP15, UTP18, UTP20, UTP3, UTP4, UTP6, UVRAG, UVSSA, UXT, VAC14,
VAMP1, VAMP2, VAMP3, VAMP4, VANGL2, VAPA, VASN, VASP, VAV2, VAV3, VCAN, VCF1, VCL, VCP, VCPKMT, VDAC2, VDAC3, VDR, VEGFA, VENTX, VEZT, VGF, VGLL3, VGLL4, VHL,
VIPAS39, VIRMA, VKORC1, VMA12, VMA22, VMAC, VMP1, VPS11, VPS13A, VPS13C, VPS13D, VPS18, VPS25, VPS26A, VPS26B, VPS26C, VPS28, VPS29, VPS33A, VPS33B, VPS35, VPS35L, VPS36, VPS37A, VPS37B,
VPS37D, VPS41, VPS45, VPS4A, VPS4B, VPS50, VPS53, VPS72, VPS8, VPS9D1, VRK2, VRK3, VRTN, VSIR, VSNL1, VTA1, VTI1A, VTI1B, VTRNA1-1, VWA1, VWA5B2, VWA8, WAC, WAPL, WARS1,
WASF1, WASF2, WASF3, WASH2P, WASHC2A, WASHC2C, WASHC4, WASHC5, WASL, WBP1, WBP1L, WBP2, WBP4, WDFY1, WDFY2, WDFY3, WDFY3-AS2, WDHD1, WDPCP, WDR1, WDR11, WDR12, WDR17, WDR18, WDR19,
WDR20, WDR24, WDR25, WDR3, WDR31, WDR35, WDR36, WDR38, WDR4, WDR41, WDR43, WDR45B, WDR47, WDR48, WDR5, WDR53, WDR54, WDR59, WDR5B, WDR6, WDR62, WDR73, WDR74, WDR75, WDR76,
WDR81, WDR82, WDR83, WDR83OS, WDR86, WDR87, WDR89, WDR90, WDR91, WDR93, WDSUB1, WDTC1, WEE1, WFDC3, WFIKKN1, WFS1, WHAMM, WIF1, WIPF2, WIPI1, WIPI2, WNK1, WNT2B, WRAP53, WRAP73,
WRN, WRNIP1, WTAP, WWC1, WWC2, WWC2-AS2, WWOX, WWP1, WWP2, WWTR1-AS1, XAB2, XBP1, XKR6, XKR7, XKR8, XKR9, XPC, XPNPEP1, XPNPEP3, XPO1, XPO5, XPO6, XPO7, XPR1, XRCC1,
XRCC2, XRCC3, XRCC4, XRCC5, XRCC6, XRN1, XRN2, XRRA1, XTBD1, XXYLT1, XYLB, YAP1, YARS1, YARS2, YBEY, YBX1, YBX2, YDJC, YEATS4, YES1, YIF1A, YIF1B, YIPF2, YIPF3, YIPF5,
YJU2, YJU2B, YME1L1, YOD1, YPEL2, YPEL3, YPEL4, YPEL5, YTHDC1, YTHDF1, YTHDF2, YTHDF3, YWHAB, YWHAE, YWHAG, YWHAQ, YWHAZ, YY1, ZBED11, ZBED5, ZBED8L, ZBTB1, ZBTB11, ZBTB14, ZBTB17,
ZBTB2, ZBTB20, ZBTB21, ZBTB25, ZBTB26, ZBTB3, ZBTB33, ZBTB34, ZBTB35, ZBTB37, ZBTB4, ZBTB40, ZBTB41, ZBTB43, ZBTB45, ZBTB49, ZBTB5, ZBTB6, ZBTB7A, ZBTB7B, ZBTB8B, ZC2HC1A, ZC2HC1C, ZC3H10, ZC3H11A,
ZC3H12A, ZC3H13, ZC3H14, ZC3H15, ZC3H18, ZC3H3, ZC3H4, ZC3H6, ZC3H7A, ZC3H7B, ZC3H8, ZC3HC1, ZCCHC10, ZCCHC14, ZCCHC17, ZCCHC2, ZCCHC24, ZCCHC3, ZCCHC4, ZCCHC7, ZCCHC8, ZCCHC9, ZCRB1, ZCWPW1, ZDBF2,
ZDHHC1, ZDHHC12, ZDHHC16, ZDHHC17, ZDHHC21, ZDHHC23, ZDHHC24, ZDHHC3, ZDHHC4, ZDHHC5, ZDHHC6, ZDHHC9, ZER1, ZFAND1, ZFAND2A, ZFAND3, ZFAND4, ZFAND5, ZFAND6, ZFAS1, ZFC3H1, ZFP36, ZFP36L1, ZFP36L2, ZFP37,
ZFP41, ZFP42, ZFP62, ZFP69, ZFP69B, ZFP91, ZFP91-CNTF, ZFPL1, ZFPM1, ZFR2, ZFTA, ZFTRAF1, ZFYVE16, ZFYVE21, ZFYVE26, ZFYVE27, ZGRF1, ZHX1, ZHX1-C8orf76, ZIK1, ZKSCAN2, ZKSCAN5, ZKSCAN8, ZMAT2, ZMAT5,
ZMIZ1, ZMIZ2, ZMPSTE24, ZMYM1, ZMYM2, ZMYM3, ZMYM4, ZMYM5, ZMYM6, ZMYND10, ZMYND12, ZMYND8, ZNF10, ZNF100, ZNF101, ZNF114, ZNF12, ZNF121, ZNF133, ZNF134, ZNF136, ZNF14, ZNF140, ZNF141, ZNF143,
ZNF146, ZNF148, ZNF154, ZNF160, ZNF165, ZNF169, ZNF174, ZNF175, ZNF18, ZNF180, ZNF182, ZNF184, ZNF189, ZNF195, ZNF20, ZNF200, ZNF202, ZNF205, ZNF207, ZNF211, ZNF212, ZNF213, ZNF214, ZNF219, ZNF24,
ZNF25, ZNF250, ZNF251, ZNF253, ZNF256, ZNF26, ZNF260, ZNF263, ZNF271P, ZNF274, ZNF276, ZNF277, ZNF280C, ZNF280D, ZNF281, ZNF282, ZNF292, ZNF296, ZNF3, ZNF30, ZNF300, ZNF318, ZNF319, ZNF322, ZNF324,
ZNF324B, ZNF326, ZNF331, ZNF333, ZNF335, ZNF34, ZNF341, ZNF346, ZNF350, ZNF354A, ZNF367, ZNF384, ZNF391, ZNF394, ZNF396, ZNF397, ZNF398, ZNF408, ZNF410, ZNF414, ZNF415, ZNF417, ZNF418, ZNF425, ZNF428,
ZNF43, ZNF433, ZNF436, ZNF436-AS1, ZNF438, ZNF44, ZNF440, ZNF441, ZNF442, ZNF443, ZNF444, ZNF446, ZNF449, ZNF45, ZNF451, ZNF460, ZNF461, ZNF462, ZNF467, ZNF470, ZNF471, ZNF473, ZNF48, ZNF480, ZNF484,
ZNF486, ZNF487, ZNF488, ZNF490, ZNF497, ZNF500, ZNF501, ZNF502, ZNF503, ZNF503-AS2, ZNF507, ZNF511, ZNF512, ZNF513, ZNF517, ZNF518A, ZNF524, ZNF526, ZNF542P, ZNF549, ZNF551, ZNF552, ZNF554, ZNF555, ZNF557,
ZNF561, ZNF563, ZNF564, ZNF565, ZNF566, ZNF567, ZNF569, ZNF57, ZNF570, ZNF575, ZNF576, ZNF577, ZNF579, ZNF580, ZNF581, ZNF582, ZNF583, ZNF584, ZNF586, ZNF587, ZNF589, ZNF593, ZNF594, ZNF595, ZNF598,
ZNF600, ZNF605, ZNF606, ZNF610, ZNF611, ZNF613, ZNF615, ZNF616, ZNF620, ZNF621, ZNF622, ZNF623, ZNF624, ZNF625, ZNF625-ZNF20, ZNF626, ZNF627, ZNF628, ZNF629, ZNF630, ZNF638, ZNF639, ZNF644, ZNF646, ZNF649,
ZNF652, ZNF653, ZNF655, ZNF663P, ZNF664, ZNF664-FAM101A, ZNF667, ZNF668, ZNF669, ZNF670, ZNF670-ZNF695, ZNF671, ZNF672, ZNF677, ZNF678, ZNF682, ZNF687, ZNF688, ZNF689, ZNF69, ZNF692, ZNF695, ZNF696, ZNF7, ZNF70, ZNF700,
ZNF701, ZNF706, ZNF709, ZNF710, ZNF717, ZNF718, ZNF721, ZNF724, ZNF737, ZNF740, ZNF747, ZNF749, ZNF75A, ZNF76, ZNF761, ZNF763, ZNF764, ZNF765, ZNF766, ZNF768, ZNF77, ZNF770, ZNF771, ZNF774, ZNF775,
ZNF778, ZNF782, ZNF784, ZNF786, ZNF787, ZNF788P, ZNF789, ZNF79, ZNF791, ZNF793, ZNF799, ZNF8, ZNF805, ZNF808, ZNF81, ZNF813, ZNF814, ZNF815P, ZNF816, ZNF816-ZNF321P, ZNF821, ZNF823, ZNF826P, ZNF83, ZNF830,
ZNF837, ZNF839, ZNF84, ZNF841, ZNF844, ZNF845, ZNF846, ZNF862, ZNF875, ZNF876P, ZNF878, ZNF879, ZNF90, ZNF92, ZNF93, ZNFX1, ZNHIT2, ZNHIT3, ZNRD2, ZNRF2, ZNRF3, ZP3, ZRANB2, ZRANB3, ZSCAN1,
ZSCAN12, ZSCAN16, ZSCAN2, ZSCAN20, ZSCAN21, ZSCAN22, ZSCAN23, ZSCAN25, ZSCAN29, ZSCAN30, ZSCAN31, ZSCAN32, ZSCAN9, ZSWIM1, ZSWIM2, ZSWIM3, ZSWIM4, ZSWIM6, ZSWIM7, ZWILCH, ZYG11A, ZYG11B, ZYX, ZZEF1, ZZZ3
